Kinase: TGFBR2 (transforming growth factor beta receptor 2)
Species: Homo sapiens
Database: KEA3, Cheng.KSIN library
Content: kinase-substrate interactions compiled by Cheng and colleagues

Substrates (76):
ABI2, AIRE, AKT3, ANKS1A, ASAP2, ASCC1, ASCC3, BCL3, BMX, CAMKK1, CBL, CDC25A, CKM, CRK, CRY1, CSDC2, CSDE1, CSRP3, CTTN, EIF4H, ENG, ETF1, FGR, FHL1, FHL2,
GPBP1, HLCS, HSF1, HSPA2, IRF3, MAPK8, MBNL3, MDM2, NANOS1, NCAPG, NEUROD1, NFATC4, NRIP2, OTUD7B, PAXBP1, PHLDA2, PKNOX1, PPP1R13L, PPP2R5D, PRDM1, PRMT8, PSMA6, PSMC3, PSPC1, RAB14,
RAD23B, RCHY1, RGCC, RPS6KA2, RUVBL1, RUVBL2, SAFB2, SARS1, SMAD4, SMAD7, SMC3, SNUPN, SOX10, SRA1, SRXN1, SUMO4, TGFBR1, TRIM24, TRIP10, TTF2, UBE2A, UBE2V2, UHMK1, VHL, XPO1,
ZYX
